Transcription factor: SCRT2 (scratch family transcriptional repressor 2)
Species: Homo sapiens
Database: ChEA3 tissue library, brain
Content: genes co-expressed with the factor in samples of this tissue

Co-expressed genes (300):
SBK1, GPC2, TUBB2B, LHX1, IGLON5, CELF3, ROBO3, CRMP1, DPYSL3, KIF21B, CELSR3, TUBB3, APC2, ARHGAP33, MAP6, EBF3, INA, RGMB, SEMA6C, MAB21L2, DPYSL5, PLPPR3, KDM6B, PAX2, ZMIZ1,
EFNA2, CACNA1H, DCC, NKX1-1, NCAM1, PTPRS, GRIN2D, SKOR1, MATCAP1, VANGL2, MYT1, EEF2, C1QL4, CNTFR, L1CAM, RAI1, SMPD3, NOVA2, PLXNA3, NNAT, TTYH3, DCHS1, CAMSAP3, PRRC2B, TLCD3B,
PLXNA1, MAGED4, MAB21L1, SKOR2, SLC6A5, STMN2, CHD3, NREP, NSG1, CACNG4, DISP3, TRIM67, B4GALNT4, ANO8, PCBP4, RBFOX2, GPSM1, SREBF2, CYTH2, DBN1, NKAIN1, MAST2, GOLGA2P7, SEPTIN3, PRRC2A,
MAGED4B, NLGN2, TUBB, RNF44, GDAP1L1, DOT1L, CYP26B1, GNG2, GMIP, IGSF3, ADAMTS10, EVL, MAZ, LDB1, ELAVL3, STRN4, CBFA2T3, ADAMTS7, PRR36, EIF4G2, MARCKSL1, SLC35E2B, EVX1, SCRT1, EVX2,
ZFTA, ATAT1, H1-0, CTD-2575K13.6, AFAP1, TMEM132A, CSNK1E, PHF21B, DPYSL4, MVB12B, BASP1, LHX5, BAHCC1, FBXL19, FASN, CELSR2, AFDN, NXPH4, STMN4, CARMIL3, BAG6, ADGRG1, FSCN1, EPB41, DNAJB5,
MICAL1, UBA1, DMPK, SLC25A29, DDX17, CDH24, FNDC5, AGRN, GPRIN1, LLGL1, GPR45, CNTN2, MAST1, CRACD, MTCL2, SF3A2, ST8SIA2, TNRC18, DLGAP4, PBX3, PLCG1, SRRM4, KIDINS220, CD24, TUBA1A,
ZNF316, NSG2, FNBP1L, ANKRD13B, FAM171A2, PODXL2, HOXB3, PRR12, SRRM2, LENG8, MMP15, PPP1R18, DUSP8, POU4F2, CACNG7, WASH5P, ATXN2L, ZBTB12, CARM1, CIC, TUBB2A, VAT1, SSBP3, SMARCA4, GRAMD1A,
MEIS3, AUTS2, ISLR2, WDR82, TFAP2A, CMIP, SAMD14, GPR173, ASIC1, CACNA2D2, OTP, ACTG1, POLR2A, CDK5R1, AKAP8L, ARK2C, MN1, NYAP1, GDI1, MARCHF4, ATN1, GRIK5, ATCAY, RUSC1, PLXNB1,
CCNL2, GNB1, SRCAP, TRIM28, MAPK8, TMEM35A, FBN3, TMEFF1, PHF2, AL034550.1, HOXB8, BRSK2, GTF2I, THSD7A, TNPO2, CELF5, KIRREL2, RALGDS, ZSWIM8, RERE, KCNH2, ILF3, GTF2IP4, KLHL35, WNK2,
H1-10, CAMSAP1, NUMA1, C14orf132, CRABP1, DDR1, MEIS2, FADS2, LRRC55, SLC9A3, TBC1D16, ARID1A, CHD4, HCN4, ZSWIM4, PKIA, SRC, PTOV1, ACTL6B, CTIF, DOK4, BACH2, TET3, MLLT11, NMS,
SEMA3F, UNCX, RALGPS1, DDX39B, ACAP3, TSC2, RPRM, WDR6, CCDC78, RP3-403A15.5, XKR7, ZMIZ2, VASH1, CCNI, HCN3, TSSK5P, AKT1, XPR1, MGRN1, PRRT4, PARP6, ULK1, PLXNB2, CEP170, MIDN,
DCLK2, LRRC4B, WIZ, PTMS, CHERP, GSE1, ZNF618, CPSF1, PLPPR2, FRMD4A, SH2D3C, CROCC, NOL4L, CADM4, ZNF697, SHC2, TAGLN3, YWHAQ, NOTCH1, EBF1, NCKAP5L, SDC3, NHLH2, MAPT, NEO1
